# Axin2

Organism: Mus musculus
Source: miEAA, NPInter mature

microRNAs (3):
- mmu-miR-214-3p
- mmu-miR-1902
- mmu-miR-194-5p
